# Erysipelas

Organism: Homo sapiens
Source: Enrichr library GeDiPNet 2023
Set type: genes associated with a disease
Resource: http://gedipnet.bicnirrh.res.in/

Genes (9):
- TNFRSF1A (TNF receptor superfamily member 1A)
- FLT4 (fms related receptor tyrosine kinase 4)
- CCBE1 (collagen and calcium binding EGF domains 1)
- VEGFC (vascular endothelial growth factor C)
- ADAMTS3 (ADAM metallopeptidase with thrombospondin type 1 motif 3)
- FAT4 (FAT atypical cadherin 4)
- GJC2 (gap junction protein gamma 2)
- MEFV (MEFV innate immunity regulator, pyrin)
- KIF11 (kinesin family member 11)
